# abnormal enterocyte differentiation

Organism: Mus musculus
Source: Mouse Genome Informatics, Mammalian Phenotype annotations of single-gene genotypes

abnormal formation of the epithelial cells that have an apical plasma membrane folded into microvilli to provide ample surface for the absorption of nutrients from the intestinal lumen

Genes whose perturbation gives this phenotype (1):
- Tlr4 (toll-like receptor 4): Tlr4<tm1.1Djh>/Tlr4<tm1.1Djh> PMID:22796522

Identifier: MP:0010159
Parent terms: is a abnormal cell differentiation; is a abnormal intestine development
